Gene set: ubiquitin-like protein ligase binding (GO:0044389)
Species: Caenorhabditis elegans
Database: WormEnrichr library GO Molecular Function AutoRIF
Set type: genes linked to the term through PubMed papers that mention both

Genes (12):
cand-1 cul-1 cul-2 cul-4 gei-17 glr-1 lig-4 lin-23 ned-8 rnf-1 smo-1 sun-1
